L-amino acid metabolic process
Homo sapiens, Harmonizome dataset GO Biological Process Annotations 2025

Link: http://amigo.geneontology.org/amigo/term/GO:0170033
Set type: biological process
Association: gene-biological process associations from curated gene annotations
Measurement: association by literature curation

Genes (15):
GNMT, AGXT, RIMKLB, EGLN2, PSPH, ASPNAT, SRR, ASS1, RIMKLA, LOC102724560, SHMT2, ASPG, HECA, SHMT1, P4HB
